Organism: Homo sapiens
Source: Harmonizome dataset HMDB Metabolites of Enzymes
Set type: metabolite
Association: protein-metabolite associations by manual literature curation
Measurement: association by literature curation

Genes (34):
- APOA1 (apolipoprotein A1)
- APOA4 (apolipoprotein A4)
- APOA5 (apolipoprotein A5)
- APOB (apolipoprotein B)
- APOC3 (apolipoprotein C3)
- APOE (apolipoprotein E)
- CD36 (CD36 molecule (CD36 blood group))
- CEL (carboxyl ester lipase)
- CES1 (carboxylesterase 1)
- CETP (cholesteryl ester transfer protein)
- CPT1A (carnitine palmitoyltransferase 1A)
- CPT1B (carnitine palmitoyltransferase 1B)
- CPT2 (carnitine palmitoyltransferase 2)
- DGAT1 (diacylglycerol O-acyltransferase 1)
- DGAT2 (diacylglycerol O-acyltransferase 2)
- LIPA (lipase A, lysosomal acid type)
- LIPC (lipase C, hepatic type)
- LIPE (lipase E, hormone sensitive type)
- LIPF (lipase F, gastric type)
- LIPG (lipase G, endothelial type)
- LPL (lipoprotein lipase)
- MGLL (monoglyceride lipase)
- MOGAT1 (monoacylglycerol O-acyltransferase 1)
- MOGAT2 (monoacylglycerol O-acyltransferase 2)
- MOGAT3 (monoacylglycerol O-acyltransferase 3)
- MTTP (microsomal triglyceride transfer protein)
- P4HB (prolyl 4-hydroxylase subunit beta)
- PLB1 (phospholipase B1)
- PNLIP (pancreatic lipase)
- PNLIPRP1 (pancreatic lipase related protein 1)
- PNLIPRP2 (pancreatic lipase related protein 2 (gene/pseudogene))
- PNPLA3 (patatin like domain 3, 1-acylglycerol-3-phosphate O-acyltransferase)
- PNPLA4 (patatin like domain 4, phospholipase and triacylglycerol lipase)
- SLC27A1 (solute carrier family 27 member 1)

Set: TG(22:4(7Z,10Z,13Z,16Z)/22:5(7Z,10Z,13Z,16Z,19Z)/18:3(9Z,12Z,15Z))
Link: http://www.hmdb.ca/metabolites/HMDB54885
